Organism: Rattus norvegicus
Source: Rat Genome Database disease ontology annotations
Evidence codes: ISO sequence orthology

Genes annotated directly (6):
- Idh1 (isocitrate dehydrogenase (NADP(+)) 1): ISO from CTD PMID:22057234
- Idh2 (isocitrate dehydrogenase (NADP(+)) 2): ISO from CTD PMID:22057234
- Ihh (Indian hedgehog signaling molecule): ISO PMID:26091072
- Notch1 (notch receptor 1): ISO from ClinVar PMID:25741868
- Ptpn11 (protein tyrosine phosphatase, non-receptor type 11): ISO PMID:20577567
- Smo (smoothened, frizzled class receptor): treatment, ISO PMID:26091072

Further genes annotated to more specific terms (13):
Pde4d, Sdhb, Cep290, Ext2, Ext1, Sdha, Lifr, Hspg2, Sdhc, Il6st, Plcb4, Nfatc2, Pth1r

Disease: chondroma
A cell type benign neoplasm that is a cartilaginous tumor encapsulated with a lobular growing pattern.
Identifier: DOID:2602
Synonyms: central chondroma; chondromas; enchondroma; enchondromas
Parent terms: is a cell type benign neoplasm; is a Connective Tissue Neoplasms
Child terms with annotated genes: Chondromatosis (10); Osteochondroma (11); Carney Triad (3)
